Guide to Pharmacology Chemical Ligands of Receptors
Organism: Homo sapiens
Source: Harmonizome
Chemical ligand-receptor interactions curated by experts

monobenzone: TYR
(-)-sulpiride: DRD2, DRD3, DRD4
azacitidine: DNMT1
AMP-PNP: TRPM4
  An adenosine 5'-phosphate that has formula C10H17N6O12P3. (Chemical Entities of Biological Interest Ontology, CHEBI_47785)
L-888 607: PTGDR2, PTGFR
protriptyline: SLC6A2
  An organic tricyclic compound that has formula C19H21N. (Chemical Entities of Biological Interest Ontology, CHEBI_8597)
L-371 257: OXTR
Ac-hMCH-(6-16)-NH2: MCHR1, MCHR2
alefacept: CD2
MK-2894: PTGER4
adapalene: RARA, RARB, RARG
  An adamantane that has formula C28H28O3. (Chemical Entities of Biological Interest Ontology, CHEBI_31174)
methazolamide: CA1, CA12, CA14, CA4, CA7
loxapine: HRH1, HTR2A, HTR2C, HTR6, HTR7
  A dibenzoxazepine that has formula C18H18ClN3O. (Chemical Entities of Biological Interest Ontology, CHEBI_50841)
compound 23h [PMID:17929793]: GRM1
perphenazine: HRH1, HTR2A, HTR2C, HTR6, HTR7
  A member of the class of phenothiazines that is phenothiazine having a chloro substituent at the 2-position and a 3-[4-(2-hydroxyethyl)piperazin-1-yl]propyl group at the N-10 position. (Chemical Entities of Biological Interest Ontology, CHEBI_8028)
enalapril: ACE
  A dicarboxylic acid monoester that is ethyl 4-phenylbutanoate in which a hydrogen alpha to the carboxy group is substituted by the amino group of L-alanyl-L-proline (S-configuration). (Chemical Entities of Biological Interest Ontology, CHEBI_4784)
farnesyl thiodiphosphate: MVK
phenprocoumon: VKORC1
eribulin: TUBB
(S)-UH 301: HTR1A
retigabine: KCNQ2, KCNQ3, KCNQ4, KCNQ5
vemurafenib: BRAF, RAF1
astemizole: HRH1, KCNH1, KCNH2
miglustat: UGCG
PG 99-465: ADCYAP1R1, VIPR1, VIPR2
para-coumaric acid: HCAR2
substance P-OMe: TACR1
JNJ-10311795: CMA1
ONO-4817: MMP8
trastuzumab: ERBB2
